# SMAD6 human tf ARCHS4 coexpression

Organism: Homo sapiens
Source: Enrichr library ARCHS4 TFs Coexp
Set type: genes whose expression correlates most with the named gene across public RNA-seq samples
Resource: http://amp.pharm.mssm.edu/archs4

Genes (299):
ABL1, ACTN4, ACVRL1, ADAM15, ADAMTS1, ADGRA2, AGER, AGRN, AKT1, AKT1S1, ALYREF, AMOTL2, ANKRD30BL, ANKRD52, ANTXR1, APLP2, ARFGAP1, ARHGEF17, ASPH, ASXL1, ATOH8, ATP11A, ATP2A2, BAMBI, BCAR1,
BLTP2, BMP2, BPNT2, BRD2, CALR, CANX, CAPN15, CASKIN2, CAVIN1, CCDC85C, CD151, CDC42BPB, CDC42EP1, CENPB, CEP170B, CERS2, CGNL1, CH507-42P11.8, CLPTM1L, CLTC, CLUH, CNOT12, COL18A1, COL4A2, COL4A4,
COL4A5, COL4A6, CPS1, CREBZF, CRIM1, CRTAP, CTNNA1, CTNND1, CYFIP1, DAG1, DAZAP1, DDB1, DIDO1, DLC1, DOCK1, DVL1, EEF2, EIF3B, EIF4G1, EMP2, ENTR1, EPAS1, EPHB4, ERF, FANCA,
FBXL19, FERMT2, FGFR4, FGFRL1, FKBP10, FLNA, FLNB, FOXC1, FRAS1, FSCN1, FSTL3, FZD4, GALNT2, GANAB, GATA4, GATA6, GCN1, GLP2R, GSR, GTF3C1, HCFC1, HDGF, HDLBP, HEG1, HNRNPL,
HNRNPU, HSPG2, HUWE1, ICMT, ID1, ID3, IER5L, IGF2BP1, INCENP, INF2, INPPL1, INTS1, IPO7, IQGAP3, IRAK1, IRS1, ITGAV, ITGB5, ITPR3, JCAD, KANK2, KAZALD1, KDM5C, KHSRP, KIF1C,
KIF26A, KIF7, KIFC3, KIRREL1, KMT2D, KPNB1, LAMA1, LAMA5, LAMB1, LAMB2, LAMC1, LAMP1, LAPTM4B, LGR4, LIFR, LMNA, LMNB2, LRFN4, LRP1, LRP5, LTBP4, LY6K, LZTS2, MAFK, MAZ,
MBD3, MET, MGAT4B, MLEC, MMP15, MPRIP, MRC2, MTOR, MYBBP1A, MYC, MYO1C, MYO1E, MYOF, NACC1, NCOR2, NDST1, NECTIN2, NHERF2, NIBAN2, NOP9, NOTCH2, NPLOC4, NPR1, NPY4R, NPY4R2,
NR2F6, NSUN2, NTN3, NUFIP2, NUP205, P4HB, PALM2AKAP2, PC, PCNX3, PDXK, PES1, PIEZO1, PIP5K1A, PKD1P1, PKDCC, PKM, PKN3, PLCB3, PLEC, PLXNA1, PLXNB1, PLXNB2, PLXND1, POFUT1, POLE,
PPP1R26, PRKDC, PRPF19, PRPF8, PRRC2A, PRRC2B, PTBP1, PTPN13, PTPRB, PTPRM, PVR, RABL6, RAD23B, RAI1, RASIP1, RHBDF1, RNF40, RP11-415I12.2, RP11-958N24.1, RPTOR, RRBP1, SACK1A, SACK1H, SAMD11, SCAF1,
SCARA3, SCARF2, SCRIB, SDF4, SEC16A, SENP3, SERPINH1, SF3B3, SFTPC, SGK1, SH3D19, SHB, SIK1, SIPA1L2, SKI, SLC12A4, SLC22A3, SLC25A10, SLC29A2, SLC39A7, SLCO2A1, SMAD7, SMG5, SND1, SNX33,
SOX17, SPINDOC, SPTBN1, SRCAP, SRSF1, STRN4, SUPT6H, SURF4, SYDE1, TAF1D, TANC1, TAOK2, TBC1D16, TBX20, TBX3, TCIM, TEAD1, TEAD2, TICRR, TJP1, TMEM100, TMEM107, TMEM250, TNPO1, TNRC18,
TNS1, TNS2, TNS3, TRAF7, TRIM28, TRIO, TRRAP, TSPAN4, TSPAN9, U2AF2, UBE3C, UBR4, UPF1, URB1, VASN, WIZ, WWC2, YAP1, ZC3H7B, ZNF598, ZNF629, ZNF664, ZNF703, ZNF768
